Organism: Danio rerio
Source: FishEnrichr
Each entry lists genes annotated to a Gene Ontology biological process.

trim71: sumo2b, nansa, agtpbp1, inpp5b
cyth4a: celsr2, gna13a, mxtx2, gna13b, pou5f3, dsc2l
pimr81: dtl
mib1: dla, hps5, faslg, lamc1, loxl5b, plod2
cftr: ighv4-5, ighv6-2, myd88, ighv4-7, il22, ntrk1, zranb2, ighz
oxtr: unc5b, twsg1b
embryonic skeletal joint development (GO:0072498): wnt16, irx7, evx1, irx5a, sema3d, plxna3, gja1b
apobec2a: apex1, atp6v0d1, tbx1, invs, scn5lab, setdb2, bmp7a, cobl
motor neuron migration (GO:0097475): prickle1b, cdh2, rest, nhsl1a, nhsl1b, adgra3, scrib, vangl2
paraxial mesoderm development (GO:0048339): fgf8a, tdgf1, pcdh10b, vsx1, kmt2a, gadd45aa, aldh1a2
arachidonic acid metabolic process (GO:0019369): dagla, daglb, alox5a, si:zfos-411a11, cyp2y3
cardioblast migration to the midline involved in heart rudiment formation (GO:0003319): spns2, hspb7, fn1a, s1pr2, ednrab
defense response to fungus (GO:0050832): jagn1a, duox, jagn1b, rac2, ncf1
intraciliary retrograde transport (GO:0035721): wdr19, cep131, dync2li1, ift122, wdr35, ift140, ttc21a, ttc21b
cell migration involved in sprouting angiogenesis (GO:0002042): cxcl12b, itga5, fn1a, efnb2a, cxcr4a, sirt1
heart trabecula formation (GO:0060347): erbb2, nrg2a, npnta, ids, adgrg6
female gonad development (GO:0008585): lhcgr, lhb, fshr, fshb, figla, col9a3, brca2, cyp19a1a
negative regulation of endodermal cell fate specification (GO:0042664): fgf8a, bmp4, fgfr1a, bmp7a, fgf17, nog1, fgf24, bmp2b
rhombomere 4 morphogenesis (GO:0021661): cyp26a1, cyp26b1, hoxb1a, hoxb1b, cyp26c1
her11: sorbs2b, sorbs2a, her13
surf6: dis3l, wdr18, nucleolin, wdr55, pih1d1, pih1d2, pwp2h, eif6
posterior lateral line neuromast hair cell development (GO:0035677): socs3a, tgfb1a, stat3, tmem132e, lrp5, s1pr2, insm1a
pcsk9: pmm2, kmt2a, mib1, loxa, dla, dner
embryonic heart tube left/right pattern formation (GO:0060971): bmpr1aa, foxh1, spaw, nkd1, furina, pitx2
microglia differentiation (GO:0014004): xpr1b, csf1ra, nlrc3l, irf8, slc7a7
sclerotome development (GO:0061056): meox1, tgfb2, dld, dlc, fbxl18, notch3, tle3a
erg: klf1, lclat1, chrac1
myelination of posterior lateral line nerve axons (GO:0048932): erbb2, egr2b, erbb3b, adgrg6, nsfa
optic nerve morphogenesis (GO:0021631): cdk5, six3b, klf6a, klf7b, six3a, gli2a, smarca4a, tuba1a
liver morphogenesis (GO:0072576): arnt2, sfrp5, cdipt, ddx46, hnf1ba, nav3
positive regulation of myoblast differentiation (GO:0045663): myog, ripor2, mapk14a, mapk14b, myod1, myf6, myf5, rbm24a
mitochondrion morphogenesis (GO:0070584): gatd3l, opa1, etfa, dlst, slirp, supv3l1
regulation of calcium-mediated signaling (GO:0050848): rcan3, rcan1a, selenon, rcan1b, rcan2, rgn, enpp2, lpar3
dlc: epas1b
cerebellar granule cell differentiation (GO:0021707): klf8, atxn7, hgfa, met, hgfb
pineal gland development (GO:0021982): sox2, med12, noto, nr2e3, tbx2b
detection of light stimulus involved in visual perception (GO:0050908): dlat, pcare1, gnat2, lamc1, pcdh15b, lamb1a, grm6b, dhdds
endodermal cell differentiation (GO:0035987): apela, col12a1a, aplnrb, dhx16, aplnra, col12a1b
positive regulation of release of sequestered calcium ion into cytosol (GO:0051281): si:ch211-215c18, si:dkeyp-69c1, aplnrb, aplnra, thy1
zgc:77752: cobl

Collection: GO Biological Process 2018
